Gene list: regulation of the force of heart contraction (GO:0002026)
Species: Danio rerio
Database: FishEnrichr library GO Biological Process GeneRIF Predicted zscore
Set type: genes predicted for the term from their co-expression with genes already linked to it

Genes (71):
- actc2 (actin, alpha, cardiac muscle 2)
- actn2b (actinin, alpha 2b)
- aqp8a.1 (aquaporin 8a, tandem duplicate 1)
- asb11 (ankyrin repeat and SOCS box containing 11)
- avpr1aa (arginine vasopressin receptor 1Aa)
- bmp10 (bone morphogenetic protein 10)
- brd2a (bromodomain containing 2a)
- cap2 (cyclase associated actin cytoskeleton regulatory protein 2)
- cav1 (caveolin 1)
- ccnd1 (cyclin D1)
- cxcr4b (C-X-C motif chemokine receptor 4b)
- dkc1 (dyskerin pseudouridine synthase 1)
- dlst (dihydrolipoamide S-succinyltransferase)
- dtnba (dystrobrevin, beta a)
- eif4ebp3l (eukaryotic translation initiation factor 4E binding protein 3, like)
- fgf3 (fibroblast growth factor 3)
- gapdh (glyceraldehyde-3-phosphate dehydrogenase)
- gas6 (growth arrest specific 6)
- gata4 (GATA binding protein 4)
- gata5 (GATA binding protein 5)
- gata6 (GATA binding protein 6)
- ghrb (growth hormone receptor b)
- heg1 (heart development protein with EGF like domains 1)
- hspb11 (heat shock protein, alpha-crystallin-related, b11)
- hspb7 (heat shock protein family B (small) member 7)
- il6st (interleukin 6 cytokine family signal transduce)
- itga5 (integrin subunit alpha 5)
- jam3b (junctional adhesion molecule 3b)
- kcnh6a (potassium voltage-gated channel subfamily H member 6a)
- ldb3a (LIM domain binding 3a)
- lrrc39 (leucine rich repeat containing 39)
- mcamb (melanoma cell adhesion molecule b)
- mef2ca (myocyte enhancer factor 2ca)
- mical2a (microtubule associated monooxygenase, calponin and LIM domain containing 2a)
- msna (moesin a)
- msrb3 (methionine sulfoxide reductase B3)
- mustn1b (musculoskeletal, embryonic nuclear protein 1b)
- myo18ab (myosin XVIIIA b)
- myo1ea (myosin IEa)
- nkx2-5 (NK2 homeobox 5)
- nppa (natriuretic peptide A)
- nppb (natriuretic peptide B)
- pgk1 (phosphoglycerate kinase 1)
- popdc1 (popeye domain cAMP effector 1)
- popdc2 (popeye domain cAMP effector 2)
- ppp1r12a (protein phosphatase 1, regulatory subunit 12A)
- ppp2r3a (protein phosphatase 2, regulatory subunit B'', alpha)
- pth4 (parathyroid hormone 4)
- rbm24a (RNA binding motif protein 24a)
- rnf207b (ring finger protein 207b)
- rock2a (rho-associated, coiled-coil containing protein kinase 2a)
- ror2 (receptor tyrosine kinase-like orphan receptor 2)
- slc18a2 (solute carrier family 18 member 2)
- slc43a1a (solute carrier family 43 member 1a)
- smyd1b (SET and MYND domain containing 1b)
- sox19a (SRY-box transcription factor 19a)
- sox3 (SRY-box transcription factor 3)
- tbx20 (T-box transcription factor 20)
- tbx5a (T-box transcription factor 5a)
- tgfb2 (transforming growth factor, beta 2)
- tgfb3 (transforming growth factor, beta 3)
- tmem88a (transmembrane protein 88 a)
- tnnt2a (troponin T type 2a (cardiac))
- tpm4a (tropomyosin 4a)
- trim63a (tripartite motif containing 63a)
- trpv4 (transient receptor potential cation channel, subfamily V, member 4)
- unc45b (unc-45 myosin chaperone B)
- uqcrb (ubiquinol-cytochrome c reductase binding protein)
- vdac2 (voltage-dependent anion channel 2)
- vox (ventral homeobox)
- vrtn (vertebrae development associated)
